Compounds and their targets, DGIdb
Organism: Homo sapiens
Each line gives the genes, then the name.

HTR4 (agonist; ChEMBL); CYP2D6 (DTC); DRD2 (inhibitor; ChEMBL) -> CLEBOPRIDE
HTR4 (agonist; ChEMBL, GuideToPharmacology); HTR2A (agonist; GuideToPharmacology); HTR2B (agonist; GuideToPharmacology) -> RELENOPRIDE
HTR4 (agonist; ChEMBL, GuideToPharmacology, TTD, TdgClinicalTrial) -> VELUSETRAG
HTR4 (agonist; ChEMBL, GuideToPharmacology, TdgClinicalTrial) -> PRUCALOPRIDE
HTR4 (agonist; ChEMBL, TTD) -> REVEXEPRIDE
HTR4 (agonist; ChEMBL, TdgClinicalTrial) -> NARONAPRIDE
HTR4 (agonist; GuideToPharmacology) -> BIMU 8
HTR4 (agonist; GuideToPharmacology) -> ZACOPRIDE
HTR4 (agonist; GuideToPharmacology) -> RS 67333
HTR4 (agonist; GuideToPharmacology, TTD) -> PF-04995274
HTR4 (agonist; GuideToPharmacology, TTD) -> TD-8954
HTR4 (agonist; GuideToPharmacology, TTD); HTR3A (TTD) -> BIMU 1
HTR4 (agonist; GuideToPharmacology, TTD, TdgClinicalTrial); HTR2B (inhibitor; GuideToPharmacology) -> TEGASEROD
HTR4 (inhibitor; ChEMBL, GuideToPharmacology, TTD); HTR2B (inhibitor; GuideToPharmacology) -> PIBOSEROD
HTR4 (inhibitor; DTC, GuideToPharmacology); HTR7 (inhibitor; GuideToPharmacology) -> SB 207710
HTR4 (inhibitor; GuideToPharmacology) -> ML 10375
HTR4 (inhibitor; GuideToPharmacology) -> [11C]SB207145
HTR4 (inhibitor; GuideToPharmacology) -> RS 100235
HTR4 (inhibitor; GuideToPharmacology) -> GR 125487
HTR4 (inhibitor; GuideToPharmacology) -> DAU 6285
HTR4 (inhibitor; GuideToPharmacology) -> [3H]GR 113808
HTR5A (agonist; GuideToPharmacology) -> [125I]LSD
HTR5A (inhibitor; GuideToPharmacology) -> SB 699551
HTR6 (TTD) -> AVN 101
HTR6 (TTD) -> AVN 322
HTR6 (TTD) -> 11C-GSK-215083
HTR6 (TTD) -> ABT-354
HTR6 (TTD) -> BVT-74316
HTR6 (TTD) -> LANDIPIRDINE
HTR6 (TTD) -> AVN 211
HTR6 (TTD, TdgClinicalTrial) -> PRX-07034
HTR6 (TTD, TdgClinicalTrial) -> SUVN-502
HTR6 (TdgClinicalTrial) -> AVN-322
HTR6 (TdgClinicalTrial) -> AVN-101
HTR6 (TdgClinicalTrial) -> AVN-211
HTR6 (agonist; GuideToPharmacology) -> E6801
HTR6 (agonist; GuideToPharmacology) -> WAY-181187
HTR6 (agonist; GuideToPharmacology) -> EMD-386088
HTR6 (agonist; GuideToPharmacology) -> WAY-208466
HTR6 (agonist; GuideToPharmacology); HTR1D (agonist; GuideToPharmacology) -> DIMETHYLTRYPTAMINE
